# MP_ABNORMAL_GERMINAL_CENTER_B_CELL_PHYSIOLOGY

Organism: Mus musculus
Source: MSigDB 2026.2.Mm, Mammalian Phenotype Ontology

abnormal function of a rapidly cycling mature B cell which have downregulated IgD expression and exhibit high levels of binding by peanut agglutinin (PNA), and are involved in T-dependent immune responses; germinal center B cells are found typically in the germinal centers of lymph nodes

Members (7):
Cd28 Mir155 Sh2d1a Il21 Cr2 Bcl6 Pkn1

Exact source: MP:0008192
